Kidney-L2-Glomerular Capillary Endothelial
Homo sapiens, Enrichr library Azimuth 2023

Set type: marker genes of a cell type
Resource: https://azimuth.hubmapconsortium.org/

Genes (9):
- BTNL9 (butyrophilin like 9)
- EMCN (endomucin)
- FLT1 (fms related receptor tyrosine kinase 1)
- PLAT (plasminogen activator, tissue type)
- PLPP3 (phospholipid phosphatase 3)
- PTPRB (protein tyrosine phosphatase receptor type B)
- SMAD6 (SMAD family member 6)
- SYNE1 (spectrin repeat containing nuclear envelope protein 1)
- TEK (TEK receptor tyrosine kinase)
